Organism: Rattus norvegicus
Source: Gene Ontology annotations
Aspect: biological process
Evidence codes: IMP mutant phenotype; ISO sequence orthology

Genes annotated directly (4):
- Abcc2 (ATP binding cassette subfamily C member 2): acts upstream of or within, ISO | involved in, IMP PMID:10421658; ISO
- Abcc1 (ATP binding cassette subfamily C member 1): acts upstream of or within, ISO | involved in, ISO
- Alb (albumin): involved in, ISO
- Slco1b2 (solute carrier organic anion transporter family member 1B2): acts upstream of or within, ISO

GO term: bilirubin transport
The directed movement of bilirubin into, out of or within a cell, or between cells, by means of some agent such as a transporter or pore.
Identifier: GO:0015723
Parent terms: is a dicarboxylic acid transport; is a nitrogen compound transport
